# Neutrophuls, Spleen

Organism: Mus musculus
Source: singleCellBase
Tissue: Spleen

Markers, PMID 31751331 (2):
Cxcr2, II1b

Subtypes: Neutrophils
Papers: Single-cell transcriptomics of the naked mole-rat reveals unexpected features of mammalian immunity
